sequence-specific mRNA binding
Xenopus laevis, Gene Ontology annotations

Binding to messenger RNA (mRNA) of a specific nucleotide composition or a specific sequence motif.

Identifier: GO:1990825
Parent terms: is a mRNA binding
Aspect: molecular function
Evidence codes: ISS sequence or structural similarity

Genes annotated directly: enables, ISS (6):
dhx9.L, rbm24.L, shfl.L, fmr1.S, rbm24.S, fmr1.L
